Organism: Mus musculus
Source: miEAA, miRWalk GO mature

microRNAs (7):
mmu-miR-149-5p mmu-miR-155-5p mmu-miR-15a-5p mmu-miR-23b-3p mmu-miR-27a-3p mmu-miR-7b-5p mmu-miR-9-5p

microRNA set: GO0045598 regulation of fat cell differentiation
